Organism: Homo sapiens
Source: MSigDB 2026.2.Hs, GO biological process

Members (6):
AQP1, ATP1B2, CDK6, KDM2B, NUMB, NUMBL

Gene list: GOBP_LATERAL_VENTRICLE_DEVELOPMENT
lateral ventricle development
Exact source: GO:0021670
